GO term: microtubule bundle formation
Species: Rattus norvegicus
Database: Gene Ontology annotations
Description: A process that results in a parallel arrangement of microtubules.
Identifier: GO:0001578
Synonyms: microtubule bundling
Parent terms: is a microtubule cytoskeleton organization
Child terms with annotated genes: axoneme assembly (108)
Aspect: biological process
Evidence codes: IBA biological aspect of ancestor; IDA direct assay; IEA electronic annotation; ISO sequence orthology; ISS sequence or structural similarity

Genes annotated directly (10):
- Capn6 (calpain 6): involved in, ISS; ISO
- Chp1 (calcineurin-like EF-hand protein 1): involved in, IDA PMID:14657246
- Dstl1 (dystonin like 1): involved in, IBA
- Map1b (microtubule-associated protein 1B): acts upstream of or within, ISO | involved in, IDA PMID:11896150
- Mtcl1 (microtubule crosslinking factor 1): involved in, IBA; ISO
- Nckap5l (NCK-associated protein 5-like): involved in, IBA; IEA; ISO
- Numa1 (nuclear mitotic apparatus protein 1): involved in, IEA; ISO
- Plk1 (polo-like kinase 1): involved in, ISS; ISO
- Spast (spastin): involved in, ISS; ISO
- Ttll13 (tubulin tyrosine ligase like 13): involved in, IBA

Genes annotated directly: acts upstream of or within, ISO (5):
- Ccdc88c (coiled-coil and HOOK domain protein 88C)
- Fes (FES proto-oncogene, tyrosine kinase)
- Katna1 (katanin catalytic subunit A1)
- Map2 (microtubule-associated protein 2)
- Map7 (microtubule-associated protein 7)

Genes annotated directly: acts upstream of or within, ISO | involved in, IBA (4):
- Ccser2 (coiled-coil serine-rich protein 2)
- Nav1 (neuron navigator 1)
- Trim46 (tripartite motif-containing 46)
- Ttll6 (tubulin tyrosine ligase like 6)

Genes annotated directly: involved in, ISS; IBA; IEA; ISO (4):
Tppp, Gas2l2, Tppp3, Cdk5rap2

Genes annotated directly: involved in, ISO (11):
- Aaas (aladin WD repeat nucleoporin)
- Clasp1 (cytoplasmic linker associated protein 1)
- Spef1 (sperm flagellar and cilia associated 1)
- Ccdc66 (coiled-coil domain containing 66)
- Map1s (microtubule-associated protein 1S)
- Mark4 (microtubule affinity regulating kinase 4)
- Clip1 (CAP-GLY domain containing linker protein 1)
- Gas2l1 (growth arrest-specific 2 like 1)
- Kif20a (kinesin family member 20A)
- Mapre1 (microtubule-associated protein, RP/EB family, member 1)
- Psrc1 (proline and serine rich coiled-coil 1)

Further genes annotated to more specific terms (107):
Cfap47, Ak7, Dnaaf4, Dnah5, Stk36, Cplane2, Dnah3, Drc2, Odad2, Ccdc40, Ift88, Cfap44, Ccdc63, Hydin, Ift38, Rsph9, Dnaaf6, Ofd1, Pierce2, Ttll1, Neurl1, Cep131, Ttc12, Spef2, Cfap91,
Foxj1, Spaca9, Ccdc146, Pierce1, Ube2b, Dnaaf19, Cfap65, Dnaaf2, Spag16, Dnah1, Dnaaf11, Dnah8, Cfap57, Ttll8, Spag1, Dnah12, Odad3, Tbc1d21, Rp1, Cfap20, Ttll5, Ulk4, Drc9, Spag17, Cfap69,
Cfap58, Rsph6a, Pla2g3, Armc2, Tpgs1, Odad4, Cfap43, Lrrc46, Bbs2, Zmynd10, Dnajb13, Dnah2, Jhy, Hoatz, Tekt2, Rsph4a, Fsip2, Fbxo24, Dnai3, Rp1l1, Rsph1, Dnhd1, Cfap97d1, Axdnd1, Dnah17,
Dcx, Cc2d2a, Cfap46, Lrrc23, Dnaaf5, Pdcl2, Lrguk, Cfap157, Dnai2, Dnaaf1, Daw1, Dnai1, Drc1, Fsip1, Odad1, Meig1, Drc4, Mns1, Dnah7, Ccdc13, Dnal1, Dnaaf3, Cfap206, Zmynd12, Dnai4,
Ccdc39, Drc7, Bbof1, Spag6l, Ift56, Dnaaf8, Ccdc57
